Set: RPL5
Organism: Saccharomyces cerevisiae
Source: YeastEnrichr library PPI Hubs BioGRID 2018
Set type: interaction partners of the named gene

Genes (124):
SAM50, TMA108, RPL11A, RSA3, NOP4, CDC28, VID24, URN1, BFR1, RRP15, RLP7, MRT4, NSA1, IPI1, STM1, MAK21, NOP13, RPF1, RRP12, RPL5, URB1, VID30, NOP2, SKT5, MIS1,
AIM4, TIF6, BRX1, RPL18A, LSG1, PRE1, MLP2, SBP1, NOP7, ESP1, ECM29, NOP8, PHO4, RRS1, BRE5, RRP5, HEK2, PRK1, NOC4, NOG2, RRP1, RPN11, RPN1, TMA46, RPL24A,
IXR1, SMU2, ORC1, DHH1, RPL23A, RIX1, ECM1, EFG1, RKR1, NOP15, UBC, SSF1, ARX1, NOG1, RPL4A, RQC1, NOP58, RSA4, RPF2, YOR1, DBP10, SPB1, MAK5, NMD3, MYO1,
SYO1, ESC1, RPT5, NIP7, YVH1, MID1, CIC1, NOC2, BCH1, PWP2, RPS8A, SRO9, CRM1, SSA1, CHS5, LSM1, NSA2, RRP17, SPB4, PUF6, RPB3, MCA1, FAP7, FAP1, SET4,
BUD20, SNL1, TOM1, TRM112, SSB2, NAF1, NUG1, IMD3, URB2, BMS1, YTM1, VAM6, UBP3, RPL3, HSP82, SLF1, DSN1, GIS2, RPL24B, RIA1, LOC1, FPR4, SNF1, SDA1
